decreased kidney glutathione level
Mus musculus, Mouse Genome Informatics, Mammalian Phenotype annotations of single-gene genotypes

reduction in the amount of a tripeptide compound consisting of glutamic acid attached via its side chain to the N-terminus of cysteinylglycine in the kidney

Identifier: MP:0012605
Synonyms: decreased kidney GSH level; reduced kidney glutathione level; reduced kidney GSH level
Parent terms: is a abnormal kidney morphology; is a decreased glutathione level

Genes whose perturbation gives this phenotype (1):
- Slc38a2 (solute carrier family 38, member 2): Slc38a2<em1Zhxy>/Slc38a2<em1Zhxy> PMID:36722887
